Organism: Mus musculus
Source: Alliance of Genome Resources curated wild-type expression
Aspect: anatomical structure

Genes expressed here (2):
- Cdh2 (cadherin 2): (TS23, RNA in situ) PMID:21267068
- Rbm48 (RNA binding motif protein 48): (TS23, RNA in situ) PMID:21267068

Structure: C6 nucleus pulposus
Identifier: EMAPA:19461
Parent terms: is a nucleus pulposus; part of C6 intervertebral disc
